# Motor Skills Disorders

Organism: Homo sapiens
Source: Comparative Toxicogenomics Database

Marker or mechanism genes (11):
- CLN6 (CLN6 transmembrane ER protein): PMID 23789114
- FGFR2 (fibroblast growth factor receptor 2): PMID 16465081
- PTEN (phosphatase and tensin homolog): PMID 9286463
- AKAP5 (A-kinase anchoring protein 5): PMID 18711127
- SQSTM1 (sequestosome 1): PMID 32773031
- OGG1 (8-oxoguanine DNA glycosylase): PMID 18768699
- DISC1 (DISC1 scaffold protein): PMID 26754951
- SHANK1 (SH3 and multiple ankyrin repeat domains 1): PMID 20868654
- CAMKMT (calmodulin-lysine N-methyltransferase): PMID 26247364
- NDUFS4 (NADH:ubiquinone oxidoreductase subunit S4): PMID 24935635
- SOD1 (superoxide dismutase 1): PMID 29434186

Therapeutic target genes (2):
- CNR1 (cannabinoid receptor 1): PMID 26460022
- RPTOR (regulatory associated protein of MTOR complex 1): PMID 32773031

Identifier: MESH:D019957
